# ZNF823 (zinc finger protein 823) (part 2 of 2)

Organism: Homo sapiens
Source: TFLink, small- and large-scale evidence

Targets, continued:
NAA80 NAB2 NABP1 NACC1 NADK NADK2 NAE1 NANOS3 NANP NANS NAP1L4 NAPA NAPEPLD NAPG NARS1 NARS2 NASP NAT10 NAT9 NATD1 NAXD NAXE NBEAL2 NCAPD2 NCAPG2
NCAPH NCAPH2 NCBP1 NCBP2 NCBP2AS2 NCBP3 NCCRP1 NCDN NCEH1 NCF4 NCK1 NCKAP1L NCLN NCOA3 NCOA4 NCOA6 NCOA7 NCOR2 NCR2 NCR3 NCSTN NDE1 NDFIP1 NDOR1 NDRG2
NDST2 NDUFA10 NDUFA11 NDUFA3 NDUFA6 NDUFA7 NDUFAB1 NDUFAF1 NDUFAF4 NDUFAF5 NDUFAF7 NDUFAF8 NDUFB1 NDUFB10 NDUFB4 NDUFB6 NDUFB8 NDUFC2-KCTD14 NDUFS1 NDUFS5 NDUFS6 NDUFS7 NDUFV1 NDUFV3 NECAP2
NECTIN2 NEDD4L NEDD8 NEDD8-MDP1 NEDD9 NEIL2 NEK4 NEK6 NEK7 NELFA NELFB NELFCD NELFE NEMF NEMP1 NES NEU1 NEURL1 NEURL2 NEURL3 NEURL4 NEUROG2 NF1 NF2 NFATC2IP
NFATC3 NFE2L1 NFE2L3 NFIL3 NFKB1 NFKB2 NFKBIA NFKBIB NFKBID NFKBIE NFKBIL1 NFKBIZ NFS1 NFU1 NFX1 NFXL1 NFYA NGRN NHERF2 NHLRC3 NHLRC4 NHP2 NIBAN2 NIBAN3 NICOL1
NID1 NIF3L1 NIFK NIN NINJ1 NIPA2 NIPAL3 NIPAL4 NIPBL NIPSNAP1 NIT2 NKAIN1 NKAP NKD2 NKG7 NKTR NKX2-4 NKX3-2 NLE1 NLGN2 NLK NLRC3 NLRC5 NME1 NME2
NME3 NMNAT1 NMRK1 NMT1 NMUR1 NOA1 NOB1 NOC2L NOC3L NOC4L NOCT NOD2 NOG NOL10 NOL11 NOL4L NOL7 NOL8 NOL9 NOM1 NOP14 NOP16 NOP53 NOP56 NOP9
NOPCHAP1 NOSIP NOTCH1 NOXA1 NOXO1 NPAT NPDC1 NPFF NPHP3 NPHP4 NPIPB2 NPRL3 NPW NPY2R NR1H2 NR2C1 NR2C2 NR2C2AP NR2E3 NR2F1 NR2F6 NR4A1 NR4A3 NR6A1 NRARP
NRDC NRF1 NRTN NRXN2 NSA2 NSD1 NSD2 NSD3 NSDHL NSG2 NSL1 NSMCE3 NSMCE4A NSMF NSUN2 NSUN3 NSUN6 NT5C3A NT5C3B NT5DC2 NT5DC3 NT5E NTAN1 NTAQ1 NTHL1
NTMT1 NTN3 NTPCR NTRK1 NUAK2 NUBP2 NUCB2 NUCKS1 NUDT16L1 NUDT17 NUDT18 NUDT19 NUDT2 NUDT3 NUDT4 NUDT4B NUDT8 NUDT9 NUFIP2 NUMA1 NUMB NUMBL NUP133 NUP153 NUP155
NUP160 NUP188 NUP205 NUP210 NUP214 NUP42 NUP54 NUP58 NUP62 NUP85 NUP93 NUP98 NUS1 NUTF2 NVL NXN NXPH3 NXT1 NYAP1 OAS2 OAT OAZ1 OAZ2 OCSTAMP ODAD1
ODAD4 ODC1 ODR4 OFD1 OGA OGDH OGDHL OGFOD3 OGG1 OGT OLA1 OLFML3 OMA1 ONECUT3 OPA1 OPHN1 OPRL1 OR51E2 ORAI1 ORAI3 ORC6 ORMDL1 ORMDL3 OS9 OSBPL7
OSBPL8 OSCAR OSER1 OSGIN2 OSM OST4 OTUB2 OTUD1 OTUD3 OTUD7A OTUD7B OTULIN OVCA2 OVOL1 OVOL3 OXA1L OXNAD1 OXSM OXSR1 P2RY10 P2RY11 P2RY12 P2RY6 P2RY8 P3H1
P3H3 P3H4 P4HA1 P4HB P4HTM PA2G4 PABIR1 PABPC1L PABPC4 PABPN1 PACC1 PACS1 PACS2 PACSIN1 PACSIN2 PACSIN3 PADI2 PAFAH1B2 PAFAH2 PAGR1 PAH PAIP2B PAK1IP1 PAK2 PAK4
PALB2 PALD1 PALM PALS1 PAN2 PANK2 PANK3 PANK4 PANO1 PANX1 PAPSS1 PAQR4 PAQR5 PAQR7 PARD3 PARD6A PARD6B PARL PARM1 PARN PARP1 PARP10 PARP11 PARP15 PARP16
PARP2 PARP3 PARP4 PARS2 PASK PATL2 PATZ1 PAX5 PAXBP1 PAXIP1 PAXX PBRM1 PBX2 PBX3 PBX4 PC PCBP1 PCBP2 PCBP4 PCCB PCDH1 PCDHGB3 PCDHGC3 PCF11 PCGF2
PCID2 PCIF1 PCK2 PCLAF PCM1 PCNA PCNP PCNT PCNX1 PCNX3 PCSK4 PDAP1 PDCD10 PDCD11 PDCD2 PDCD4 PDCD5 PDCD6 PDCD6IP PDCD7 PDCL PDCL3 PDE11A PDE12 PDE4A
PDE4C PDE4D PDE5A PDE6D PDE7B PDE8A PDF PDGFRA PDGFRB PDHA1 PDHB PDIA4 PDIK1L PDK1 PDLIM4 PDLIM5 PDLIM7 PDRG1 PDS5A PDS5B PDSS2 PDXK PDXP PDZD2 PDZD7
PDZD9 PEAK1 PEAK3 PEBP4 PECAM1 PEDS1 PEDS1-UBE2V1 PEF1 PELI3 PELO PELP1 PEMT PERCC1 PET117 PEX10 PEX11B PEX11G PEX13 PEX14 PEX16 PEX26 PEX3 PEX39 PEX6 PFAS
PFDN5 PFKFB3 PFKL PFKM PFN1 PFN4 PGAM1 PGAM5 PGAP2 PGBD2 PGBD4 PGGT1B PGLS PGM2 PGM2L1 PGP PGPEP1 PHACTR2 PHAF1 PHB2 PHC3 PHETA2 PHF1 PHF12 PHF2
PHF20 PHF21A PHF24 PHF5A PHF7 PHGDH PHIP PHKA2 PHKG2 PHLDA2 PHLPP1 PHOSPHO1 PHPT1 PHRF1 PHTF1 PHTF2 PHYH PI4K2A PIAS4 PIBF1 PICALM PIDD1 PIERCE2 PIEZO1 PIF1
PIGBOS1 PIGC PIGF PIGG PIGK PIGL PIGM PIGP PIGQ PIGV PIGY PIGZ PIH1D1 PIK3AP1 PIK3C2A PIK3C2B PIK3CD PIK3IP1 PIK3R1 PIK3R2 PIK3R4 PIK3R6 PIKFYVE PILRA PIM1
PIM2 PIM3 PIMREG PIN1 PINK1 PIP4K2B PIP4P1 PIP5KL1 PISD PITPNA PITPNC1 PITPNM1 PITRM1 PJA2 PJVK PKIA PKIG PKMYT1 PKN1 PKN2 PKN3 PKNOX1 PKP3 PLA1A PLA2G15
PLA2G4B PLA2G6 PLAG1 PLCB3 PLCD3 PLCG1 PLCG2 PLCXD1 PLCXD2 PLD3 PLD4 PLD6 PLEC PLEKHA1 PLEKHA2 PLEKHA3 PLEKHA6 PLEKHG1 PLEKHG2 PLEKHG3 PLEKHG4B PLEKHM3 PLEKHO2 PLGRKT PLIN3
PLIN4 PLK3 PLK5 PLOD2 PLP2 PLPBP PLPP5 PLPP6 PLS1 PLSCR3 PLXDC1 PMAIP1 PMEPA1 PML PMM1 PMPCA PMVK PNKD PNO1 PNPLA1 PNPLA4 PNPLA6 PNPLA7 PNPLA8 PNRC1
PNRC2 POC1A POC1B POC1B-GALNT4 PODNL1 POFUT2 POGK POGLUT1 POGLUT2 POLA2 POLD1 POLD3 POLD4 POLDIP2 POLDIP3 POLE POLE3 POLE4 POLG POLH POLM POLN POLR1E POLR1F POLR2A
POLR2D POLR2E POLR2H POLR2I POLR2L POLR2M POLR3A POLR3B POLR3C POLR3D POLR3E POLR3H POLR3K POLRMT POMK POMT1 POMT2 POP1 POP5 POP7 PORCN POU2F1 POU2F3 POU3F3 PPA2
PPAN PPARD PPARG PPARGC1B PPCDC PPEF1 PPFIA1 PPFIA3 PPFIA4 PPFIBP2 PPIA PPIB PPIH PPIL3 PPIL4 PPIP5K2 PPM1B PPM1F PPM1H PPM1J PPM1L PPM1M PPOX PPP1CA PPP1CB
PPP1CC PPP1R12B PPP1R12C PPP1R13L PPP1R14B PPP1R15A PPP1R15B PPP1R16B PPP1R18 PPP1R21 PPP1R35 PPP1R3D PPP1R3E PPP1R3F PPP1R8 PPP1R9B PPP2R1A PPP2R2C PPP2R3B PPP2R5A PPP2R5B PPP2R5D PPP2R5E PPP3CB PPP4R2
PPP4R3A PPP4R3B PPP5C PPP5D1P PPP6C PPP6R1 PPP6R2 PPP6R3 PPT2 PPTC7 PPWD1 PQBP1 PRAC1 PRADC1 PRDM1 PRDM10 PRDM4 PRDX2 PRDX5 PRDX6 PREB PRELID1 PRELID3A PRELID3B PRELP
PREPL PREX1 PRICKLE3 PRICKLE4 PRIM1 PRIMPOL PRKAB2 PRKACA PRKAR1A PRKAR2A PRKCE PRKCI PRKCSH PRKCZ PRKD2 PRKD3 PRKDC PRKN PRKX PRMT3 PRMT5 PRMT9 PRND PROC PROSER1
PROSER2 PROSER3 PRP4K PRPF18 PRPF19 PRPF3 PRPF38B PRPF39 PRPF40A PRPF40B PRPF6 PRPSAP1 PRR11 PRR12 PRR14 PRR14L PRR22 PRR3 PRR5-ARHGAP8 PRR7 PRRC2A PRRC2B PRRC2C PRRG2 PRRG4
PRRT1 PRRT1B PRRT2 PRRT3 PRSS38 PRXL2B PRXL2C PSAP PSAT1 PSCA PSENEN PSIP1 PSKH1 PSMA4 PSMA5 PSMB1 PSMB3 PSMB4 PSMB5 PSMB7 PSMB8 PSMC3 PSMC3IP PSMC5 PSMD11
PSMD13 PSMD3 PSMD4 PSMD5 PSMD7 PSMD8 PSMD9 PSME1 PSME3 PSME3IP1 PSMF1 PSRC1 PSTK PTBP1 PTCD1 PTCD2 PTDSS2 PTEN PTER PTGDS PTGER4 PTGES PTGES2 PTGES3 PTGES3L
PTGIR PTGIS PTGS2 PTK2 PTK2B PTK6 PTMA PTMS PTOV1 PTP4A3 PTPMT1 PTPN1 PTPN14 PTPN21 PTPN22 PTPN23 PTPN4 PTPN6 PTPN7 PTPRCAP PTRH1 PTRHD1 PTS PTTG1IP PUDP
PUM3 PURB PURG PUS1 PUS7L PUSL1 PVALEF PWP1 PWWP2A PWWP3A PXK PXMP2 PXN PYCR2 PYGB PYGM PYROXD1 PYROXD2 PYURF QPCTL QRFP QRICH1 QSER1 QSOX1 QSOX2
QTGAL R3HDM2 R3HDML RAB11B RAB11FIP1 RAB11FIP3 RAB11FIP4 RAB12 RAB18 RAB1A RAB20 RAB21 RAB22A RAB24 RAB27A RAB29 RAB2B RAB30 RAB31 RAB3A RAB3D RAB3GAP1 RAB3GAP2 RAB40B RAB40C
RAB4B RAB5A RAB5C RAB5IF RAB6A RAB8A RABGAP1 RABGEF1 RABGGTB RABIF RABL6 RAC2 RAC3 RAD23A RAD23B RAD51AP2 RAD52 RAD54L RAD9A RAF1 RAG1 RALA RALB RALGAPA1 RALGAPA2
RALGAPB RALGDS RALGPS1 RALY RANBP3 RANBP6 RANBP9 RANGRF RAP1B RAP1GAP RAP1GDS1 RAP2A RAP2B RAPGEF1 RAPGEF3 RAPGEF6 RAPH1 RARA RARS1 RASA1 RASA2 RASAL1 RASAL2 RASD1 RASSF1
RASSF5 RAVER1 RBBP4 RBBP5 RBCK1 RBFA RBIS RBL1 RBM10 RBM12 RBM14 RBM15 RBM15B RBM17 RBM18 RBM19 RBM22 RBM23 RBM25 RBM28 RBM3 RBM38 RBM39 RBM4 RBM4B
RBM6 RBMXL1 RBSN RBX1 RC3H1 RC3H2 RCAN1 RCL1 RCN1 RCN2 RCOR1 RCOR2 RCOR3 RCSD1 RDH13 REC8 RECQL4 REEP2 REEP3 REEP6 REL RELA RELB RELL1 RELN
RELT REPS1 RER1 RERE RESF1 RETSAT REV1 REV3L REX1BD REXO1 REXO2 REXO4 REXO5 RFC1 RFC2 RFC3 RFFL RFK RFLNA RFTN1 RFX2 RFX3 RFXANK RGL1 RGL2
RGS1 RGS10 RGS14 RGS16 RGS19 RGS2 RGS5 RGS9 RHBDD3 RHBDL1 RHCE RHEB RHEBL1 RHOB RHOC RHOD RHOF RHOG RHOQ RHOT2 RHPN1 RIBC1 RIC1 RIC8A RIC8B
RIDA RIF1 RIGI RILPL2 RIMOC1 RIN1 RIN3 RING1 RINL RINT1 RIOK3 RIPK3 RIPOR2 RIT1 RLF RLIM RMI1 RMND1 RMND5B RNASE4 RNASEL RNASET2 RND1 RNF11 RNF113A
RNF114 RNF115 RNF122 RNF126 RNF13 RNF139 RNF146 RNF149 RNF151 RNF166 RNF168 RNF180 RNF181 RNF185 RNF187 RNF19B RNF207 RNF208 RNF213 RNF220 RNF224 RNF24 RNF26 RNF32 RNF34
RNF7 RNF8 RNFT1 RNFT2 RNGTT RNH1 RNMT RNPS1 RO60 ROGDI ROM1 ROMO1 RORC RP9 RPA1 RPAIN RPAP1 RPAP2 RPAP3 RPEL1 RPGRIP1L RPIA RPL10A RPL11 RPL12
RPL13 RPL13A RPL18 RPL18A RPL19 RPL21 RPL22L1 RPL23 RPL24 RPL26 RPL27 RPL28 RPL29 RPL32 RPL35 RPL35A RPL37 RPL37A RPL38 RPL3L RPL5 RPL6 RPL7A RPL9 RPLP0
RPLP1 RPLP2 RPN1 RPN2 RPP14 RPP25 RPP25L RPRD1B RPS11 RPS12 RPS13 RPS14 RPS15 RPS15A RPS16 RPS17 RPS18 RPS19 RPS19BP1 RPS2 RPS20 RPS21 RPS27A RPS3 RPS3A
RPS4X RPS6 RPS6KA4 RPS6KA5 RPS6KB1 RPS6KB2 RPS6KC1 RPS7 RPTOR RPUSD2 RRAGA RRAS RRBP1 RRM2 RRM2B RRP1 RRP12 RRP15 RRP1B RRP36 RRP8 RRP9 RRS1 RSAD1 RSBN1
RSF1 RSL24D1 RSPH1 RSPH14 RSRC1 RSRC2 RSRP1 RSU1 RTBDN RTCA RTEL1-TNFRSF6B RTF2 RTL10 RTN2 RTN3 RTN4RL2 RTP4 RTTN RUBCN RUFY1 RUFY2 RUNDC1 RUNX3 RUSC2 RUVBL1
RWDD1 RWDD2B RWDD3 RXRB RYK S100A1 S100A2 S100A6 S100A8 S100A9 S100PBP S1PR2 S1PR4 SAAL1 SAC3D1 SACK1B SACK1D SACK1E SACK1G SACM1L SAE1 SAFB SALL2 SAMD10 SAMD11
SAMD4A SAMD4B SAMHD1 SAMM50 SAMTOR SAP30L SAPCD2 SARS2 SART1 SART3 SASS6 SAT1 SAV1 SAXO1 SAXO6 SAYSD1 SBF2 SBK3 SBNO1 SC5D SCAF1 SCAF8 SCAI SCAMP1 SCAMP2
SCAMP3 SCAMP4 SCAMP5 SCCPDH SCD SCFD1 SCGB1D2 SCGB2B2 SCLY SCML1 SCN5A SCNN1G SCO2 SCRIB SCRN1 SCRN2 SCRN3 SCYL1 SCYL3 SDAD1 SDC1 SDC2 SDCCAG8 SDE2 SDF2L1
SDF4 SDHA SDHAF2 SDHB SDHC SDHD SDR42E1 SDSL SEC13 SEC14L1 SEC14L5 SEC16A SEC22B SEC23B SEC23IP SEC24A SEC24B SEC24C SEC31A SEC61A2 SEC61B SEC62 SEC63 SECISBP2L SEL1L
SELENOF SELENOH SELENOK SELENOS SELPLG SEMA4C SEMA4F SEMA6A SEMA6B SEMA6C SEMA7A SENP1 SENP3 SENP3-EIF4A1 SENP5 SENP7 SEPTIN11 SEPTIN2 SEPTIN6 SEPTIN8 SEPTIN9 SERAC1 SERBP1 SERF2 SERGEF
SERINC5 SERP1 SERPINA1 SERPINB2 SERPINB9 SERPINF2 SERPINH1 SERTAD1 SERTAD2 SESN1 SESN2 SESN3 SETD1A SETD1B SETD2 SETD3 SETD5 SETD6 SEZ6L2 SF1 SF3A1 SF3A2 SF3B3 SF3B5 SF3B6
SFPQ SFR1 SFRP5 SFSWAP SFT2D1 SFT2D3 SFTA2 SFTPB SFXN2 SFXN4 SFXN5 SGCE SGF29 SGO2 SGPL1 SGPP2 SGSM2 SGSM3 SGTA SH2B3 SH2D2A SH2D3A SH2D3C SH2D4B SH2D5
SH2D6 SH3BGR SH3BP1 SH3GL1 SH3GLB1 SH3GLB2 SH3KBP1 SH3PXD2B SH3RF3 SH3TC1 SHARPIN SHC1 SHC2 SHLD3 SHMT2 SHOC2 SHOX2 SHPK SHPRH SIAH2 SIDT2 SIGLEC1 SIGMAR1 SIK2 SIKE1
SIL1 SIM2 SIPA1 SIPA1L1 SIPA1L3 SIRT1 SIRT2 SIRT3 SIRT5 SIRT6 SIT1 SIVA1 SIX5 SKA1 SKA2 SKIC2 SKIC3 SKIDA1 SKIL SLAIN2 SLAMF6 SLBP SLC10A7 SLC12A2 SLC14A1
SLC14A2 SLC15A3 SLC16A13 SLC16A6 SLC17A5 SLC17A7 SLC17A9 SLC19A2 SLC1A5 SLC1A6 SLC22A4 SLC23A1 SLC24A1 SLC25A1 SLC25A10 SLC25A15 SLC25A16 SLC25A19 SLC25A20 SLC25A22 SLC25A23 SLC25A25 SLC25A29 SLC25A30 SLC25A35
SLC25A36 SLC25A37 SLC25A39 SLC25A42 SLC25A43 SLC25A51 SLC26A11 SLC26A2 SLC26A6 SLC27A4 SLC27A5 SLC29A1 SLC29A3 SLC2A1 SLC2A4 SLC2A4RG SLC2A6 SLC2A8 SLC30A6 SLC30A7 SLC31A1 SLC33A1 SLC33A2 SLC34A3 SLC35B2
SLC35E1 SLC35E3 SLC35E4 SLC35F1 SLC35F5 SLC37A2 SLC38A10 SLC38A12 SLC38A2 SLC39A11 SLC39A14 SLC39A3 SLC39A6 SLC3A2 SLC41A2 SLC43A2 SLC44A1 SLC45A4 SLC49A4 SLC4A11 SLC4A8 SLC50A1 SLC5A3 SLC5A5 SLC60A2
SLC66A1 SLC67A1 SLC68A1 SLC6A19 SLC6A20 SLC6A6 SLC7A1 SLC7A10 SLC7A6 SLC7A7 SLC8B1 SLC9A6 SLC9A8 SLC9D1 SLCO3A1 SLCO4A1 SLCO4C1 SLF2 SLFN11 SLFN5 SLITRK5 SLK SLTM SLX4 SLX4IP
SLX9 SMAD2 SMAD6 SMAD7 SMAP1 SMARCA4 SMARCA5 SMARCAD1 SMARCC1 SMARCC2 SMARCD2 SMC3 SMC5 SMCO4 SMCR8 SMDT1 SMG6 SMG7 SMIM13 SMIM14 SMIM15 SMIM19 SMIM20 SMIM29 SMIM5
SMIM7 SMNDC1 SMPD1 SMPD2 SMU1 SMYD5 SNAI1 SNAI3 SNAP23 SNAP25 SNAP29 SNAPC2 SNAPC4 SNAPC5 SNAPIN SNCG SND1 SNPH SNRNP25 SNRNP40 SNRNP70 SNRPA1 SNRPB SNRPB2 SNRPD2
SNRPE SNTA1 SNTB2 SNUPN SNX10 SNX11 SNX15 SNX17 SNX18 SNX19 SNX20 SNX21 SNX27 SNX29 SNX30 SNX4 SNX5 SNX8 SOCS1 SOCS3 SOCS5 SOCS7 SOD1 SORD SOS1
SOST SOWAHD SOX12 SOX13 SOX15 SOX9 SP1 SP140L SP2 SP4 SP7 SP8 SPA17 SPACA5 SPACA6 SPAG16 SPAG5 SPAG7 SPAG8 SPAG9 SPATA1 SPATA17 SPATA2 SPATA20 SPATA24
SPATA2L SPATA4 SPC24 SPCS2 SPDEF SPECC1 SPECC1L SPEF1 SPG11 SPG7 SPHK2 SPI1 SPIB SPIN2B SPINDOC SPIRE2 SPMIP4 SPN SPOCD1 SPOUT1 SPPL2A SPPL2B SPRED2 SPRING SPRY2
SPRYD3 SPRYD7 SPSB2 SPTBN4 SPTBN5 SPTLC2 SQLE SRCAP SRD5A1 SREBF1 SREBF2 SRF SRFBP1 SRGAP1 SRGN SRI SRM SRP68 SRP9 SRPRA SRRD SRRM2 SRRM3 SRRM5 SRRT
SRSF1 SRSF2 SRSF3 SRSF4 SRSF6 SRSF7 SRSF9 SS18L1 SSBP1 SSBP4 SSH1 SSH3 SSNA1 SSR2 SSR3 SSRP1 SSTR5 SSU72 ST13 ST20 ST3GAL2 ST6GAL1 ST6GALNAC4 ST7L ST8SIA4
STAB2 STAG1 STAM2 STAP2 STARD13 STARD3 STARD4 STARD7 STARD9 STAT2 STAT3 STAT5A STAU1 STH STIP1 STK10 STK11IP STK16 STK17B STK26 STK32C STK35 STK36 STK38 STK4
STK40 STKLD1 STMN3 STMP1 STN1 STOML1 STOML2 STON2 STPG3 STRADA STRAP STRBP STRN STRN3 STT3B STX10 STX11 STX12 STX16 STX16-NPEPL1 STX4 STX5 STX6 STXBP1 STXBP3
STYX STYXL1 SUDS3 SUFU SUGCT SUGT1 SULT1C3 SULT2B1 SUOX SUPT3H SUPT5H SUPT7L SURF2 SURF4 SURF6 SUSD3 SWAP70 SWSAP1 SWT1 SYAP1 SYCE2 SYCE3 SYF2 SYMPK SYNC
SYNCRIP SYNGR2 SYNGR4 SYNJ2 SYNJ2BP SYNPO SYNRG SYP SYPL1 SYS1-DBNDD2 SYT11 SYT14 SYT6 SYT7 SYTL1 SYVN1 SZRD1 SZT2 TAB1 TACO1 TACR1 TADA1 TADA3 TAF10 TAF11
TAF12 TAF1C TAF2 TAF3 TAF4 TAF5 TAF6 TAF6L TAF8 TAFAZZIN TAGAP TAMALIN TAMM41 TANGO2 TANGO6 TAOK1 TAOK3 TAP1 TAP2 TAPBP TARBP1 TARS2 TAS1R1 TAS1R3 TAS2R9
TASL TASOR TATDN3 TAX1BP3 TBC1D10B TBC1D10C TBC1D12 TBC1D13 TBC1D15 TBC1D17 TBC1D22A TBC1D23 TBC1D4 TBC1D8 TBCC TBCCD1 TBL1X TBL3 TBP TBR1 TBX2 TBX21 TBX3 TBX6 TBXAS1
TCAF1 TCEAL1 TCF12 TCF19 TCF25 TCF3 TCF7 TCF7L2 TCFL5 TCHP TCIRG1 TCN2 TCP1 TCTA TCTN3 TDG TDP1 TDP2 TDRD7 TEAD2 TEC TECPR2 TEDC1 TENM4 TENT4A
TENT4B TEP1 TEPSIN TESC TESK1 TESK2 TESMIN TESPA1 TET3 TEX2 TEX22 TEX261 TEX30 TEX38 TEX48 TFAP2C TFAP4 TFB2M TFCP2 TFCP2L1 TFDP1 TFE3 TFEB TFG TGDS
TGFB1 TGIF2 TGIF2-RAB5IF TGM2 TGM6 THADA THAP1 THAP11 THAP12 THAP4 THAP5 THAP8 THBS1 THEM4 THEM6 THEMIS2 THG1L THOC1 THOC6 THOC7 THOP1 THRAP3 THSD8 THTPA THUMPD1
THUMPD2 THYN1 TIA1 TIAL1 TICAM1 TICAM2 TICRR TIGD1 TIGD2 TIGD4 TIGD5 TIGD6 TIMCC TIMM13 TIMM17A TIMM22 TIMM29 TIMM44 TIMM8B TIMMDC1 TIMP1 TINF2 TIPE1 TIPIN TJP3
TK1 TK2 TKFC TLCD1 TLCD3B TLCD4 TLCD4-RWDD3 TLE3 TLE4 TLE5 TLE6 TLN1 TLN2 TLR4 TLR5 TM2D3 TM7SF3 TM9SF1 TM9SF4 TMA7 TMBIM4 TMBIM6 TMC6 TMC7 TMC8
TMCC1 TMCC2 TMCO6 TMED1 TMED2 TMED4 TMED7 TMED9 TMEFF2 TMEM106B TMEM106C TMEM115 TMEM116 TMEM120A TMEM120B TMEM125 TMEM126A TMEM126B TMEM127 TMEM131 TMEM132A TMEM135 TMEM139 TMEM141 TMEM143
TMEM147 TMEM14A TMEM14B TMEM14C TMEM160 TMEM161A TMEM169 TMEM175 TMEM179B TMEM18 TMEM183A TMEM184B TMEM184C TMEM185B TMEM186 TMEM187 TMEM198 TMEM200B TMEM201 TMEM203 TMEM205 TMEM208 TMEM222 TMEM223 TMEM230
TMEM231 TMEM234 TMEM238 TMEM242 TMEM245 TMEM248 TMEM250 TMEM256 TMEM256-PLSCR3 TMEM258 TMEM259 TMEM263 TMEM267 TMEM268 TMEM38A TMEM38B TMEM39A TMEM40 TMEM41A TMEM42 TMEM43 TMEM51 TMEM52 TMEM53 TMEM54
TMEM59 TMEM60 TMEM62 TMEM63B TMEM68 TMEM69 TMEM82 TMEM87A TMEM87B TMEM8B TMEM92 TMEM95 TMEM97 TMIE TMOD1 TMOD2 TMPO TMPPE TMPRSS13 TMSB10 TMTC2 TMTC3 TMTC4 TMX2 TMX4
TNF TNFAIP1 TNFAIP2 TNFAIP3 TNFRSF10A TNFRSF10B TNFRSF10D TNFRSF13B TNFRSF14 TNFRSF17 TNFRSF18 TNFRSF1B TNFSF9 TNIK TNIP1 TNKS2 TNNC2 TNNI2 TNPO2 TNPO3 TNRC18 TNRC6B TNRC6C TOB2 TOGARAM1
TOM1L2 TOMM20 TOMM22 TOMM34 TOMM40L TOMM5 TOMM6 TOMM7 TOMM70 TOP1 TOP2A TOP2B TOP3A TOP3B TOP6BL TOR1A TOR1B TOR4A TP53 TP53BP1 TP53BP2 TP53INP1 TP53INP2 TPD52L2 TPGS1
TPM2 TPM4 TPMT TPP2 TPR TPRA1 TPRG1L TPRKB TPRN TPT1 TRA2A TRA2B TRAF2 TRAF3IP3 TRAF4 TRAF6 TRAF7 TRAFD1 TRAJ34 TRAJ35 TRAJ45 TRAJ46 TRAJ47 TRAJ48 TRAJ49
TRAK1 TRAK2 TRAM1 TRAM2 TRAP1 TRAPPC1 TRAPPC12 TRAPPC13 TRAPPC14 TRAPPC2 TRAPPC2B TRAPPC4 TRAPPC5 TRAPPC6A TRAV13-2 TRDV3 TREX1 TREX2 TRIAP1 TRIB1 TRIB2 TRIM11 TRIM13 TRIM14 TRIM21
TRIM24 TRIM25 TRIM26 TRIM27 TRIM32 TRIM33 TRIM35 TRIM36 TRIM38 TRIM4 TRIM41 TRIM44 TRIM46 TRIM52 TRIM56 TRIM62 TRIM66 TRIM69 TRIM7 TRIO TRIP10 TRIP13 TRIP4 TRIR TRMO
TRMT1 TRMT10A TRMT10C TRMT112 TRMT13 TRMT1L TRMT6 TRMT61A TRMT61B TRNAU1AP TRNT1 TROAP TRPC4AP TRPT1 TRPV2 TRPV3 TSC1 TSC22D1 TSC22D2 TSC22D4 TSEN15 TSEN2 TSEN54 TSGA10 TSLIG1
TSLIG3A TSLIG3B TSLIG3C TSNARE1 TSNAX TSNAX-DISC1 TSPAN10 TSPAN14 TSPAN16 TSPAN17 TSPAN31 TSPAN4 TSPOAP1 TSPYL2 TSR3 TSSC4 TSSK6 TST TSTD1 TSTD2 TTBK1 TTBK2 TTC13 TTC16 TTC17
TTC21A TTC27 TTC3 TTC31 TTC33 TTC39A TTC4 TTC5 TTC9C TTF1 TTF2 TTI1 TTL TTLL1 TTLL12 TTLL4 TTLL9 TTPAL TTYH2 TTYH3 TUBA1B TUBA4A TUBB4A TUBB4B TUBD1
TUBE1 TUBG1 TUBG2 TUBGCP3 TUBGCP5 TUBGCP6 TUFT1 TUSC1 TUT7 TWNK TWSG1 TXLNA TXLNG TXN TXNDC11 TXNDC12 TXNDC16 TXNDC17 TXNIP TXNL4A TXNRD1 TYK2 TYMP TYROBP TYSND1
TYW1B TYW3 U2AF1L4 U2AF2 UACA UAP1 UAP1L1 UBA1 UBA52 UBA6 UBA7 UBAC1 UBAC2 UBALD1 UBAP1 UBAP2 UBASH3A UBC UBE2C UBE2D3 UBE2F UBE2F-SCLY UBE2G1 UBE2H UBE2I
UBE2K UBE2L6 UBE2M UBE2O UBE2Q1 UBE2R2 UBE2S UBE2V1 UBE2V2 UBE2W UBE2Z UBE3A UBE3B UBE3D UBE4A UBE4B UBFD1 UBL5 UBL7 UBQLN1 UBQLN2 UBQLN4 UBR2 UBR4 UBTD1
UBTF UBXN1 UBXN2A UBXN6 UBXN7 UCHL3 UCKL1 UCP2 UEVLD UGGT1 UHRF2 ULBP1 ULBP3 ULK3 ULK4 UMAD1 UMODL1 UNC119 UNC13A UNC13D UNC45A UNC50 UNK UPF1 UPF2
UPF3A UPK2 UPP2 UQCC1 UQCC2 UQCC4 UQCC6 UQCR11 UQCRH URGCP URM1 UROD UROS USE1 USF3 USHBP1 USO1 USP10 USP12 USP15 USP16 USP19 USP21 USP24 USP3
USP31 USP34 USP35 USP37 USP42 USP51 USP53 USP8 USP9X UST UTP18 UTP23 UTP3 UVRAG UVSSA UXT VAC14 VAMP1 VAMP2 VAMP4 VAMP8 VANGL1 VANGL2 VAPA VARS1
VARS2 VASH2 VASP VAV1 VAV2 VDAC1 VDAC3 VEGFA VEGFB VEZT VGF VGLL2 VIRMA VKORC1 VMAC VPS11 VPS13B VPS13C VPS13D VPS18 VPS25 VPS26B VPS28 VPS29 VPS33A
VPS35 VPS35L VPS36 VPS37C VPS37D VPS39 VPS4A VPS4B VPS50 VPS9D1 VRK3 VRTN VSIG10 VSIG10L VSIR VSNL1 VSTM2L VTA1 VWA3B VWA7 VWA8 VXN WAS WASF1 WASF2
WASF3 WASHC5 WASL WBP1 WBP4 WDFY1 WDFY4 WDR1 WDR18 WDR24 WDR25 WDR27 WDR3 WDR31 WDR37 WDR38 WDR4 WDR43 WDR45 WDR45B WDR47 WDR48 WDR53 WDR54 WDR55
WDR5B WDR62 WDR73 WDR74 WDR75 WDR81 WDR82 WDR83 WDR83OS WDR87 WDR89 WDR93 WEE1 WFDC3 WFIKKN1 WHRN WIPF2 WIPI1 WIPI2 WNK1 WNK2 WNT1 WNT10A WNT2B WRAP53
WRNIP1 WSB1 WWC3 WWP1 XKR9 XPA XPC XPNPEP3 XPO1 XPO5 XPO6 XPOT XRCC2 XRCC3 XRCC4 XRN1 XRN2 XRRA1 XTBD1 XXYLT1 XYLB YARS1 YBEY YBX2 YIF1A
YIPF2 YIPF4 YIPF5 YJEFN3 YJU2 YKT6 YOD1 YPEL2 YPEL5 YTHDC1 YTHDC2 YTHDF1 YTHDF2 YTHDF3 YWHAB YWHAG YWHAH YWHAQ YY1 YY1AP1 ZAR1L ZBED1 ZBED3 ZBED6 ZBED8L
ZBP1 ZBTB1 ZBTB12 ZBTB18 ZBTB2 ZBTB20 ZBTB22 ZBTB25 ZBTB26 ZBTB3 ZBTB32 ZBTB34 ZBTB35 ZBTB37 ZBTB4 ZBTB40 ZBTB41 ZBTB43 ZBTB45 ZBTB47 ZBTB48 ZBTB5 ZBTB6 ZBTB7A ZBTB7B
ZC2HC1C ZC3H10 ZC3H11A ZC3H12A ZC3H12C ZC3H12D ZC3H14 ZC3H15 ZC3H18 ZC3H3 ZC3H6 ZC3H7B ZC3HAV1 ZC3HC1 ZCCHC14 ZCCHC17 ZCCHC2 ZCCHC4 ZCCHC7 ZCCHC8 ZCWPW1 ZDBF2 ZDHHC12 ZDHHC16 ZDHHC24
ZDHHC3 ZDHHC4 ZDHHC5 ZDHHC6 ZDHHC7 ZEB1 ZFAND3 ZFAND4 ZFAND5 ZFAND6 ZFAT ZFHX2 ZFP14 ZFP3 ZFP36 ZFP36L1 ZFP36L2 ZFP41 ZFP62 ZFP69 ZFP90 ZFP91 ZFP91-CNTF ZFPL1 ZFPM1
ZFPM2 ZFR ZFTRAF1 ZFYVE1 ZFYVE19 ZFYVE21 ZFYVE26 ZFYVE27 ZFYVE9 ZGRF1 ZHX1-C8orf76 ZIC2 ZKSCAN2 ZKSCAN3 ZKSCAN4 ZKSCAN5 ZKSCAN8 ZMIZ1 ZMPSTE24 ZMYM2 ZMYM5 ZMYND12 ZMYND19 ZMYND8 ZNF10
ZNF101 ZNF106 ZNF107 ZNF117 ZNF121 ZNF133 ZNF14 ZNF142 ZNF146 ZNF148 ZNF160 ZNF165 ZNF169 ZNF174 ZNF177 ZNF18 ZNF180 ZNF181 ZNF182 ZNF184 ZNF189 ZNF19 ZNF195 ZNF20 ZNF212
ZNF213 ZNF221 ZNF224 ZNF227 ZNF230 ZNF236 ZNF25 ZNF256 ZNF26 ZNF266 ZNF277 ZNF280D ZNF287 ZNF296 ZNF302 ZNF316 ZNF319 ZNF32 ZNF322 ZNF324 ZNF324B ZNF326 ZNF335 ZNF337 ZNF33A
ZNF34 ZNF35 ZNF350 ZNF354A ZNF354B ZNF362 ZNF367 ZNF384 ZNF385A ZNF395 ZNF398 ZNF404 ZNF407 ZNF408 ZNF414 ZNF416 ZNF423 ZNF425 ZNF432 ZNF441 ZNF449 ZNF45 ZNF460 ZNF461 ZNF469
ZNF470 ZNF473 ZNF48 ZNF487 ZNF488 ZNF490 ZNF493 ZNF500 ZNF501 ZNF503 ZNF506 ZNF511-PRAP1 ZNF513 ZNF514 ZNF516 ZNF517 ZNF518B ZNF524 ZNF527 ZNF530 ZNF536 ZNF547 ZNF548 ZNF554 ZNF557
ZNF561 ZNF562 ZNF566 ZNF567 ZNF569 ZNF57 ZNF570 ZNF575 ZNF576 ZNF579 ZNF580 ZNF581 ZNF584 ZNF587B ZNF589 ZNF593 ZNF594 ZNF598 ZNF599 ZNF605 ZNF621 ZNF622 ZNF624 ZNF628 ZNF639
ZNF644 ZNF646 ZNF649 ZNF652 ZNF653 ZNF654 ZNF66 ZNF669 ZNF670 ZNF670-ZNF695 ZNF671 ZNF672 ZNF687 ZNF692 ZNF697 ZNF699 ZNF703 ZNF707 ZNF708 ZNF71 ZNF710 ZNF721 ZNF736 ZNF740 ZNF746
ZNF747 ZNF749 ZNF763 ZNF764 ZNF768 ZNF77 ZNF770 ZNF771 ZNF773 ZNF775 ZNF778 ZNF783 ZNF784 ZNF785 ZNF786 ZNF787 ZNF789 ZNF79 ZNF790 ZNF791 ZNF8 ZNF804B ZNF805 ZNF821 ZNF827
ZNF830 ZNF837 ZNF839 ZNF84 ZNF841 ZNF843 ZNF850 ZNF860 ZNF862 ZNF865 ZNF878 ZNF891 ZNF91 ZNF92 ZNF93 ZNFX1 ZNHIT2 ZNHIT3 ZNHIT6 ZNRD2 ZNRF1 ZP3 ZPR1 ZRANB2 ZRSR2
ZSCAN12 ZSCAN18 ZSCAN20 ZSCAN22 ZSCAN25 ZSCAN30 ZSCAN31 ZSCAN32 ZSWIM1 ZSWIM3 ZSWIM4 ZSWIM5 ZSWIM6 ZSWIM7 ZSWIM8 ZW10 ZYX ZZEF1 ZZZ3
